Organism: Rattus norvegicus
Source: Gene Ontology annotations
Aspect: biological process
Evidence codes: ISO sequence orthology

Genes annotated directly (2):
- Ncapd3 (non-SMC condensin II complex, subunit D3): acts upstream of or within, ISO
- Wapl (WAPL cohesin release factor): acts upstream of or within, ISO

Further genes annotated to more specific terms (3):
- M1ap (meiosis 1 associated protein)
- Ncaph (non-SMC condensin I complex, subunit H)
- Ncaph2 (non-SMC condensin II complex, subunit H2)

GO term: meiotic chromosome separation
The process in which chromosomes are physically detached from each other during meiosis.
Identifier: GO:0051307
Synonyms: chromosome separation during meiosis; meiotic chromosome resolution
Parent terms: is a chromosome separation; is a meiotic cell cycle process; part of meiotic chromosome segregation
Child terms with annotated genes: male meiosis chromosome separation (1); female meiosis chromosome separation (2)
